# pituitary adenoma 3

Organism: Rattus norvegicus
Source: Rat Genome Database disease ontology annotations
Evidence codes: ISO sequence orthology

A pituitary adenoma characterized by development of predominantly GH-secreting pituitary adenomas but also in some patients ACTH-secreting adenomas that has material basis in somatic mutation in the GNAS gene on chromosome 20q13.32.

Genes annotated directly (1):
- Gnas (GNAS complex locus): ISO from OMIM; ISO from ClinVar PMID:10980525

Identifier: DOID:0112010
Synonyms: PITA3; pituitary adenoma 3, multiple types
Parent terms: is a pituitary adenoma
